Organism: Homo sapiens
Source: miEAA, GO Annotations indirect mature

microRNAs (32):
- hsa-miR-4264
- hsa-miR-29b-1-5p
- hsa-miR-6776-5p
- hsa-miR-371a-5p
- hsa-miR-371b-5p
- hsa-miR-622
- hsa-miR-542-3p
- hsa-miR-373-5p
- hsa-miR-423-3p
- hsa-miR-26b-5p
- hsa-miR-6736-5p
- hsa-miR-616-5p
- hsa-miR-6824-3p
- hsa-miR-4290
- hsa-miR-6071
- hsa-miR-3692-5p
- hsa-miR-92a-3p
- hsa-miR-93-3p
- hsa-miR-182-3p
- hsa-miR-1262
- hsa-miR-6889-3p
- hsa-miR-4252
- hsa-miR-6764-3p
- hsa-miR-6884-3p
- hsa-miR-152-5p
- hsa-miR-4701-3p
- hsa-miR-597-3p
- hsa-miR-6828-3p
- hsa-miR-661
- hsa-miR-372-5p
- hsa-miR-6742-3p
- hsa-miR-3157-5p

microRNA set: tRNA exon ligation utilizing 2',3' cyclic phosphate of 5'-exon as source of linkage phosphate (GO:0000971)
